# autosomal recessive intellectual developmental disorder 57

Organism: Xenopus laevis
Source: Alliance of Genome Resources disease annotations
Evidence codes: IEA electronic annotation

An autosomal recessive intellectual developmental disorder that has material basis in homozygous mutation in the MBOAT7 gene on chromosome 19q13.

Associated genes (1):
- mboat7.L (membrane bound O-acyltransferase domain containing 7 L homeolog): implicated via orthology, IEA based on MBOAT7 (Hsa)

Identifier: DOID:0081219
Synonyms: INTELLECTUAL DISABILITY, AUTOSOMAL RECESSIVE 57; Mental Retardation, Autosomal Recessive 57; MRT57
Parent terms: is a autosomal recessive intellectual developmental disorder
